CYCLOHEXANE
Homo sapiens, DSigDB

Evidence: text mining of abstracts

Genes named with it (6):
- CFB (complement factor B): PMID 23493785, 24596274, 24958427, 23398593, 24983509, 21033692
- FEZF1 (FEZ family zinc finger 1): PMID 20200753, 23409067, 22145782, 20536218, 20405831, 23632648
- PMP2 (peripheral myelin protein 2): PMID 20831250, 21210658, 21486092, 21755929, 20020703, 20527873
- CXCR1 (C-X-C motif chemokine receptor 1): PMID 22623079, 20446743, 20146275, 23400889, 21877756, 21557553
- CYLD (CYLD lysine 63 deubiquitinase): PMID 22122945, 20845463, 21711685, 21776717, 21388630, 24734702
- GPSM3 (G protein signaling modulator 3): PMID 23815675, 20860368, 22712435, 23210831, 22605550, 22286053
